Organism: Homo sapiens
Source: Harmonizome dataset Klijn et al., Nat. Biotechnol., 2015 Cell Line Gene Expression Profiles
Set type: cell line
Association: gene-cell line associations by differential expression of gene across cell lines
Measurement: gene expression by RNA-seq

High expression (810):
C1RL-AS1, RBP5, ANKRD10-IT1, MAP3K4, ZBTB43, OSER1, CDCA3, HIC1, ULBP2, N4BP1, DNM1L, CWC22, KCNJ14, PPP1R26-AS1, LCAT, SNRPGP15, ARHGEF4, CIRSR, PEDS1, DPH7, USP31, NIF3L1, GORASP2, LTBR, PDXDC2P,
OSBPL2, SPTLC1, DNAPTP3, CLK1, CTSV, ODF2, TOR1A, SDC4, BICD2, MEAK7, ITGA6, ZNF117, DDX47, BLCAP, CHAD, SLC31A2, STX16, FKBP15, RICTOR, NBR2, SS18L1, MAN2B2, GALNS, ERV3-1, TYW5,
NOP2, MTG2, FZD7, ANKRD10, TACC3, TAPBPL, C22orf23, SPATS2L, NDOR1, IST1, CRAMP1, ALS2CL, TPRA1, UBE2C, ZNF384, GCNT7, SLC71A2, SLC12A4, CCM2, C1RL, LOC729603, YBX3, LSM14B, FOXJ2, PABPC1L,
LOC100506314, SPG7, ZNF841, DDX12P, MLF2, CAMK2A, ALG10, CDH3, PLD2, LRRC8A, STYK1, TTN-AS1, FHOD3, GPR107, RIMKLB, CLTA, VAV2, DDX11, MANBAL, TNFRSF1A, TAF4, PSMA7, MIR23AHG, KLHL36, AIG1,
LINC01176, DYNC1I2, PBX4, LOC100129550, SUSD6, TOMM34, ITPRIPL2, CLSTN3, GABARAPL1, ERP44, KLRA1P, PDGFA, PERM1, S1PR5, M6PR, COL17A1, CLUHP3, TTN, ALS2, CIMIP2A, STX16-NPEPL1, MPP3, GRAMD2B, THUMPD3-AS1, SLC34A3,
GOLT1B, L3MBTL1, PHKG2, TCF7L1, LPCAT3, PEDS1-UBE2V1, TMC7, LARGE2, TARS1, TIAM2, OLFML2A, PRSS23, ADAMTSL4, TIAL1, CYP1A1, DHX35, PLCXD2, TMEM181, ZNF432, PTPRE, NNAT, PAK6, SRC, LAMA3, PTPDC1,
UBN2, PJVK, SNORD47, GOLGA2, ANKLE2, COL7A1, CDK3, MYO1B, SLMAP, ITGA2, TENT4A, SLC22A20P, DNAJC25, TRIP10, NCAPD2, YARS2, CASP8, AFAP1L2, SYS1, MIGA2, UNC50, LAMB3, DSE, CDH26, P4HA2,
CYB5R1, TTI1, IL4R, FAM227A, PHC1, LASP1NB, MXD1, RIOK3, TRMT10B, OTULIN, METTL8, SLC25A25-AS1, TOR1B, GPX3, KHDC4, RNF224, ALG2, FANK1, LTB4R, ERGIC2, DLGAP4, COL27A1, RPL32P3, SLC9A1, ALG10B,
RAB22A, TSC1, SUN1, PTGS1, TROAP, NHLRC3, FXYD5, PROM2, SNHG11, KCTD11, SURF4, FUCA2, PTGES, MIR570, MRPL51, LPIN3, SNORD36A, FGFR1OP2, MAPK8IP3, LMBR1L, ZNF385A, ADAMTSL5, PLEKHA5, SLC25A34, ITM2B,
TNK1, LOC642846, CCDC191, PAQR7, TFB1M, NDUFA9, SOX7, MICAL2, GALNT2, IFT70B, WDR27, GPC1, PERP, COQ4, INPP5E, CMAS, PPFIBP1, KDM1A, RAE1, GPR75, LAMC2, HAT1, RPRD1B, OTUD1, PLB1,
STAT2, NR1D1, CAPRIN2, COPS7A, LOC646999, RNF149, SCARNA12, ADGRA3, ENTR1, SNORD58C, GALNT3, ATL2, GAPVD1, C1orf74, SULF2, EMG1, CFAP57, PORCN, APLN, EBP, IL18BP, BNIPL, MED10, ZNF484, CHRNE,
LOC100507424, NRIP2, ZDHHC12, NET1, LOC100130157, TOP3B, CORO2A, SNORD12, ADGRG1, FAT2, RASAL2, YWHAB, MIR637, TBC1D2, GHRLOS, BBS2, TMEM117, INE1, SSPN, CFAP43, TRPV1, FOXK1, MT-TG, RALGAPB, RSPH3,
NDFIP2, EGFL8, LINC00174, GINM1, CTNNBL1, PPP1R3D, WBP11, MTMR11, NEDD9, HYCC2, TMEM231, DSN1, DDX27, VPS9D1, AANAT, CEACAM19, CLMB, LOC100288152, MIR3936HG, DNAJA2, TRIM32, DCAF17, DYNLT4, KDM5A, BMP1,
CAPN11, CARD10, SLC9A8, FLNB-AS1, MGST1, MINK1, CADM4, URAHP, SNORD12B, ADCY7, UBE2V1, MT1X, TRPV4, DRC4, YOD1, INPP1, LOC100506411, IFT70A, ACVR1C, DNTTIP1, TXNIP, ADAM8, HSPA1A, ECM1, MED27,
CTSH, TMEM138, MT-ATP8, FXYD3, GM2A, PPP1R13L, PRKAB2, ACD, ATRN, JPT2, CDC42SE1, KRAS, PIGG, LOC100505620, PSMB7, TP53TG5, ZER1, LOC284009, PTPRK, KDSR, NFATC2IP, GARIN1A, RBM39, OCLM, TGM1,
EXOC3, SNORA71B, ZBTB4, SLC2A9, HSPA1B, SH3BP1, USP5, DNASE1L2, HSPA5, DDX19B, PMEPA1, MT-TW, SRSF6, C9orf78, DYRK4, HROB, NIT2, CNBD2, DEDD2, USP20, RPL13AP20, AEBP2, DNAH5, ZNF622, MNMIP1,
KLHL42, SNX9, LOC100506124, MR1, CNKSR1, CCDC91, CTSZ, TJP2, NDE1, ARL6IP1, TINCR, TAPT1-AS1, PLEKHN1, URGCP, RABGEF1, MIR324, DPM1, BFAR, DQX1, TXN, WFDC3, ADIPOR2, INAFM2, HEBP1, PIGT,
NORAD, SIRT5, LAMP1, CDH1, PKD1L2, VMP1, TMEM267, SPSB3, S100A11, PYGM, SMIM5, SREK1, IPPK, MTFR2, VAPB, KCTD13, MED21, ZDHHC7, PPIL4, MT-TK, ENKUR, DUSP14, ZNF600, LOC100128653, APOBEC3F,
HMMR, COG3, MAPK15, SERINC2, DERA, DOLK, PCNX2, PYROXD1, VEGFA, SOX15, CAPN12, ETV6, AHSA2P, ACSF2, NPIPA3, PIAS3, SPATA2, VPS4B, ELL, CLIP4, FBXL18, F11R, WDR59, TPM3P9, SLC44A1,
RHBDF1, NACAD, MICALL2, MTHFSD, KCTD5, MT2A, TBP, HSPH1, RMDN2, FNBP4, BICD1, TSPAN9, SMG1P7, TNFRSF21, ZNF137P, HIVEP2, PPP1R15A, ASB6, TUBB4B, MT-ATP6, GNE, ZDHHC11, ZBTB34, DDX11-AS1, WDR70,
NDRG1, MAGOHB, ZNFX1, MT-CO2, ZNF587, RAB14, VPS13A, BMAL2, TFG, CD9, STRAP, GTF3C5, SACK1D, PHLDB2, OSBPL1A, TRAF2, TRIM38, INTS13, PRKD2, LRP11, ARGLU1, APOBEC3A, MYH16, UPK2, BRD9,
TUT7, MIR4517, MIR22HG, NPHP1, ATP10D, APOBEC3B, NUAK2, DUOX1, PIGL, CPT1B, CLDN4, ATN1, ARK2N, HBEGF, NDUFB9, PRRG4, QRICH2, LAMP2, PIP4K2C, TINAGL1, UBQLN1, DNAAF9, PHAF1, ADAT1, CPAP,
RAD51AP1, FAM86B3P, SRGAP2, TPI1, SH3GLB2, ARTN, SYNJ2, MT-ND4L, COL16A1, NOL8, SLC25A12, AAR2, REPS1, PPHLN1, AGPAT4, RECQL, SERINC3, GNA15, TBC1D13, TPST1, LRP6, PAOX, DNAH17, OPN3, ELMO2,
AP5Z1, CLTRN, RIPOR1, LOC100507131, PPT2-EGFL8, TMEM79, ATXN1L, CMIP, SH3TC1, STK38L, PRICKLE3, LRRC23, ZNF321P, PKMYT1, CLDN20, VAMP1, PEX5, NSUN2, TMEM237, CNEP1R1, ADRM1, PHLDB3, NUP93, ITPKC, SLC9A3-OT1,
LOC441124, ZNF488, DSP, LY6G5B, LRSAM1, PAQR6, RNF114, EME2, SCNM1, ATP6AP2, IGFBP6, MT1F, PRKAA1, PPIG, DHDH, SNTB2, STAU1, MIR7-1, NR4A2, SFN, PRPF39, HIP1R, MARCHF6, C5orf34, PDZK1,
LSR, CHKB-CPT1B, MC1R, FERRY3, RYR3, COL5A1, CEBPB, NCOA3, TNFAIP8L2-SCNM1, CLN8, CFAP263, GTPBP2, TAPBP, KMO, NPC2, SMG6, LTB4R2, ERAP2, ZBTB6, KCNMB3, IKBKE, TMEM39A, GSDMB, KIF27, TGFBR1,
NEK11, FOSB, ARHGEF18, ZNF431, SMYD4, ADAMTS6, AUP1, KCTD18, JARID2, ZNF335, CFAP44, MIR3916, NFE2L2, DCUN1D2, SNAPC4, MARCHF7, ZFAND5, PSME3IP1, LOC100130547, AVIL, FASTKD3, ZSWIM1, BAZ2B, PTPN12, DEF8,
HAS3, DHX32, TULP3, FAM217B, FADS3, STYXL1, LOC220729, H19, ZFC3H1, HSF4, YJEFN3, MAST4, NECTIN4, PIK3R4, ZC3H11A, LOC100505951, PCMT1, TBC1D10A, SLC3A2, TICAM1, STRIP2, MIR590, SKIL, SLC7A8, RPLP0P2,
ELMO3, KREMEN2, CST3, KATNIP, EDARADD, C1S, ULK1, RILPL1, SLC37A2, GCSAM, ST3GAL1, PALB2, B4GALNT3, ORC2, PSMD7, CNOT12, SIAH1, ARHGEF28, CLDND1, DNHD1, ZNF121, EMP1, SLBP, KIAA0513, LOC100130548,
FLACC1, BRCA2, PLEKHF1, LMOD1, AURKB, SH3PXD2A, CHST14, ADAMTS13, DYNC1LI2, CDYL, RBBP6, MYH11, SIRT7, CNTRL, EFNB2, GLG1, MIR4709, TMUB2, RSKR, ARPC5L, MIR4435-2HG, ATP2C2, SRGAP3, MMP14, TAB3,
CLBA1, HAP1, RFTN2, RPN2, GABBR1, GHRL, GRB7, WDR54, FOXM1, RAET1K, HERPUD2, TEAD3, TRIO, GPRC5A, DENND2C, MIRLET7D, SLC60A2, NDRG4, NUP43, SERPINH1, PSMB1, NELFCD, ZNF319, EMILIN3, ERCC5,
N4BP2L2, ORAI3, DPP9-AS1, IGFBP7, RASGRF1, OLA1, RFX2, GNAS, LOC100129104, RBL2, TRMT44, TMEM107, BCAR1, CD44, SLC16A8, CLEC2D, PLCG1, LIMK2, ALOXE3, PLCH2, MAVS, C1orf116, STON2, TPST2, SNORD44,
DROSHA, CYP3A7, DCAF16, SLC4A11, NPHP3, ANKRD65, IVNS1ABP, INPP4A, KCNN4, CDK7

Low expression (765):
TUBGCP5 NIPA2 CDC37L1 PPP1R2B UBE3A TERT NRGN C11orf71 TMEM70 DEPTOR LOC646214 NSF ZNF322 E2F6 SIRT1 MIR761 DCK TMEM18 NHEJ1 TOMM20L SENP8 MPI UQCRB ZFAT-AS1 C17orf58
KCTD6 CYB5R5 ENY2 ROCK1 RHPN1-AS1 EIF1B-AS1 EOLA2 RAD21-AS1 GPD1L NDUFC1 ACADM UBE2MP1 NDUFB2-AS1 COX11 ACP1 FAM114A2 COPS4 IL17RB UBE3D MESP1 AMHR2 AGTPBP1 PEPD UQCRFS1 RTBDN
TYW3 FAM161B USP38 LOC440600 TAF1B FPGT-TNNI3K ZNF277 NAF1 MRPS18C KATNBL1P6 PEX12 KIAA1143 ARMC7 MIR4442 TMED10P1 OTUD6B-AS1 C1orf50 DCPS ZBED1 ZC3H10 MIR4641 CHCHD3 SRSF10 BRD10 LOC145837
NBN SLC9B1 ABRAXAS1 PABPC3 ENTPD1-AS1 VAMP7 ATP23 RCHY1 ZNF2 TRIM72 MIR3620 SMAP2 E2F5 CNNM2 MIR641 ZNF664-FAM101A ZNF664 HDDC2 KDM4C USP30-AS1 TTC5 TERF1 WDCP KLHL8 C15orf61 RFX3
AK3 UBE2V2 GABPA STXBP4 POP1 PDHB MTHFD2L MRPL13 BBS4 ATP5PO THAP1 GALK1 ZNF706 VBP1 TCAIM NDUFS1 BTBD1 UTP23 DOCK4 ATPAF1 CORT FUNDC2 UBXN2B ZNF252P-AS1 LOC100506753
RNF7 CHCHD1 HINT3 RAD51D PGBD2 RTCA-AS1 MIR4741 BOLA3 CFL1P1 RWDD4 ABCC4 DHRS4 CFAP221 THTPA ZNF775 CILK1 TKTL1 RDH14 LOC642361 DDX1 PPP3CB VCF2 SAP30 ZBED3 RPS20
C21orf91-OT1 PROCA1 CDCP2 GON7 ATP5PF ZNF596 DCAF13 KIDINS220 NDUFAF3 PCCB CRADD TCEA1 KLLN RGS9BP XRCC5 RPL23AP53 DHRS4L2 SPA17 PARPBP NDUFAF6 SLC25A41 MMAA VWA5A SRM GRSF1
PEX2 GATB USP13 FBXL15 NBAS PSTK TOP2B ANKRD13C HEMK2 NIPA1 CHKB-DT NDUFB2 CDKN1C DHFR PMCH TMEM184C SLC2A11 RNASEH1-DT GTF2A2 PIPSL APC DCP1B SAMTOR LINC00987 JAK2
KBTBD3 NTAQ1 DGCR6L RMDN1 ARHGAP9 H3-5 MEAF6 NDUFA5 RBM15B PDSS2 CYC1 WDR76 THAP7 LOC100507258 MIR555 ZNF792 PRELID3A RAD51L3-RFFL METTL15 ALKBH4 RCL1 KAT5 RSAD1 FBXL4 ZNF235
BEND3 LILRB3 OPN1SW ENOPH1 SHQ1 RNASEH1 AIRIM EXOSC4 MIR937 HSCB LOC642423 GTF2H2 B3GNT1 GTF2A1 RPL23P8 MIR4426 GTF2H2C_2 LOC286190 FYTTD1 MTFP1 MRPL20 SCMH1 SOX12 SETMAR TCEANC2
ZNF19 ARIH2OS CISD2 MIR3610 LTBP4 CYP2R1 SEC24C APOBEC2 STAC2 RENBP POMGNT2 SMARCA5-AS1 TEX56P MAF1 ZKSCAN5 SHLD2 ZNF266 GFM1 TAF2 SLC2A4 LOC401010 VPS13B OTUD6B SLC25A53 ASB14
HMGN3-AS1 PCOLCE BCDIN3D ZNF26 SMARCA5 TPK1 ZHX1 GET1 LAGE3 PRELID1 MIS18A MRPL39 BCDIN3D-AS1 MTFR1L NGLY1 AKR7A3 CCZ1B KLHL27 LINC01521 METTL2B KHDRBS3 LOC440300 DLD IFNAR1 ZNF407
GAR1 GTF3C6 MIR3656 SIPA1 TAF9B ANKRD39 LOC645405 ACSBG1 EIPR1 ZNF784 LSM10 ZFR2 NDUFAF1 TIMM8B CUX1 COA7 DHRS4-AS1 ARMC1 LARP1B TRMT10A ANAPC10 MRPL54 CCDC12 TYMSOS DHFR2
ZNF576 LOC645513 YTHDF3 DHRS4L1 NUDCD1 PLRG1 SCML2 DTWD2 LOC100506302 SNHG9 PUM3 ALG13 CINP MXD3 RNGTT JADE1 RGS14 SNHG6 APIP CPLANE2 EXOC4 ZFP69B UBXN8 MIR4754 LPIN1
YBEY C4orf46 EEF1B2 PUM2 UPRT OXSM FBXO25 DET1 MYBPC2 GOLGA2P7 CCNT2-AS1 TIGD5 TMEM140 AP3M1 CUL3 DLAT C22orf39 ZKSCAN2 LOC654342 USP40 ACOT1 LSM12 HES6 YRDC API5
GAL3ST3 ULK4 IMPA1 SCAMP5 BLTP3B ZNF414 YTHDF2 INTS12 PTDSS1 ZNF800 ATE1OSP COQ2 LOC100652894 CD79A LOC730183 CCDC71 PIK3CB MIR2277 LINC01547 MRPL1 DEPDC4 NLRX1 NCOA1 CXXC5 HIPK2
PRR7 UBR7 TSGA13 ELOC TSPO SZRD1 LUZP6 MTPN PRR34 EZH2 PRMT6 STAG1 MTFMT LOC100129148 MRPS28 RPS9 C3orf18 EXOC6 SNX12 BSX ZNF25 AZI2 MIR4737 ZNF438 EXOC5
MIR4723 MIR1291 NIPSNAP1 POLR2J FBXO42 LYRM2 ZHX1-C8orf76 NDUFAF4 MIR1226 WDR89 RPL30 SNX16 MDP1 LRFN3 PRR34-AS1 MIR3655 PPIP5K2 RPL19P12 ZNF428 LAMTOR3 MISO1 RRM2 MIR621 TBC1D12 SNUPN
NCBP2 LOC390806 LOC100128105 NOAZFP MTERF3 LOC730081 HPF1 KLRG1 CNOT9 MMD ZNF565 GMFB DMAC1 CMC1 DECR1 PTMA CFAP298 ASRGL1 CHM CDON DUSP19 ENO1-AS1 SLC35A4 PYCR1 MRPS33
ESAM TRAPPC4 LOC100506551 SLX9 ZC3H3 PAIP2 METTL25 SLC27A5 EEF1D ZNF142 NHP2 FKBP5 ACOT2 CFAP97 ZMYM4 ARL14EP KCNQ1 TAF1L C1D MIR1244-1 MARCHF8 TYMS XPC ANKRD17 THAP6
KIF4B TMEM218 SPRING1 CPEB3 DSCC1 SNORD37 SLC25A6 RRS1 SMIM11 MIR922 USP16 TMEM135 PRKAR2A ZNF821 SOD1 ARLN GSPT2 MBNL1-AS1 LZIC CCDC171 MAP1A PPM1L VTI1B ZNF252P AGGF1
LOC344967 USP1 ZNG1A ARMC10 LIN54 ZFP30 VDAC2 HELQ RNF214 TMEM151A LOC100506235 ING3 STMP1 TEX22 DHX30 CNTF RNF5P1 APPL1 FPGT TRAPPC11 NBPF11 FIS1 RPP14 CENPS-CORT HNRNPR
LSM3 ECI2 UBL7 ANP32AP1 GRB10 CDC40 TCF12 MIR4749 UFSP1 RANBP17 EIF1B ELP6 CBR4 PARP16 ABHD8 SLC44A4 WDR82 UCN COPS9 CYB5R4 ZNF628 PABPC1 ZNF124 SH3BGR TSLIG3C
CRLS1 SATL1 ZNF837 PKNOX1 TMEM64 PGGT1B TMED8 FDXACB1 METTL6 LINC00999 DIXDC1 TPGS1 TSNARE1 LOC100506325 TIRAP C12orf43 TRAPPC12 SNTB1 PUSL1 WDPCP TXN2 LOC727896 TNKS2-DT NDUFB5 LINC00310
FCGBP RPUSD4 OIP5 CELF5 M1AP PLPBP SNX25 CCDC167 IDH1-AS1 AASDHPPT ZFAT TM2D3 CHD7 DNAJC19 IFT56 EIF4E RBBP4 MBLAC1 YBX1 LDAH TUBA8 GDPGP1 OSGIN2 KPNA5 BRCC3
FICD TMEM52 SSR4P1 ZNF777 RPP38-DT CENPM ARHGAP19-SLIT1 RPL14 SMIM8 HIRA PCBD2 MAP2K5 DCAF1 LSM6 ZZZ3 SPDYE3 CLPP PDXP LCOR RPL4 AKR7L PMVK TMEM126A PDE12 PLEKHB1
RNASEH2C TDP2 ADPRS TMEM145 RAD21 NDUFB8 SEC22B GIGYF2 ZC3HC1 CTCF AP4M1 HDHD5 RFFL NOP53 LOC401127 CNOT4 MGC72080 SLC25A4 ATP8A1 LEO1 MRPL37 NPAS1 SF3B6 AXIN2 LOC100129518
TZMP1 MORF4L2-AS1 TAB1 CGREF1 LUC7L2 NAA15 CTH TPI1P2 NKAPP1 MRPL12 CHST12 RPS12 HDDC3 LRRC28 FGGY PARL TMEM229B RPS4X RPLP0 DCAF13P3 PUF60 PPP2R5E BABAM2-AS1 CMPK1 RPS17
FRG1 LINC02693 ZNF227 PARK7 PTP4A2 RBAK-RBAKDN LOC113230 RND2 MCMDC2 WDR25 RAPGEF6 ZNF84 POMK CHUK TBL1X ATP6V1C1 ZFAND4 AMPD1 ZBTB45 ACBD7 ATP5MG EFR3B MIR1244-2 ASTN2 H2AC20
PLPPR2 RPL22 SLX4IP ZWINT TFAM LINC00662 ITPR1 ASB8 SLC25A26 SH2B2 VIRMA EID2 IDE ADCK1 NAA38 ITPK1 ADSL LOC649330 NT5C1B-RDH14 AKR1A1 LRRC37BP1 MRPS11 SYNC MKLN1 UBTD2
ZNRF2P1 TSTD3P SUMO3 ZNF696 KHK RASAL1 BLTP3A RRM2B ALDH9A1 PPM1D EIF3E MYL6B MIR4315-1 PLGRKT

Gene list: NUGC-2
Human gastric adenocarcinoma cell line established from a 56-year-old female. (BRENDA Tissue and Enzyme Source Ontology, BTO_0002596)
